# determination of digestive tract left/right asymmetry

Organism: Rattus norvegicus
Source: Gene Ontology annotations
Aspect: biological process
Evidence codes: IEA electronic annotation; ISO sequence orthology; ISS sequence or structural similarity

Determination of the asymmetric location of various parts of the digestive tract with respect to the left and right halves of the organism. The digestive tract is the anatomical structure through which food passes and is processed.

Genes annotated directly (6):
- Ccdc39 (coiled-coil domain 39 molecular ruler complex subunit): involved in, IEA; ISO
- Dnaaf19 (dynein axonemal assembly factor 19): involved in, IEA; ISO
- Ccdc40 (coiled-coil domain 40 molecular ruler complex subunit): involved in, IEA; ISO
- Megf8 (multiple EGF-like-domains 8): acts upstream of or within, ISO | involved in, ISS
- Zic3 (Zic family zinc finger 3): involved in, ISO
- Dnaaf1 (dynein, axonemal, assembly factor 1): involved in, ISO

Further genes annotated to more specific terms (1):
Nphp3

Identifier: GO:0071907
Synonyms: determination of gut left/right asymmetry; determination of left/right asymmetry of the digestive tract
Parent terms: is a determination of left/right symmetry; part of digestive tract development
Child terms with annotated genes: determination of intestine left/right asymmetry (1); determination of stomach left/right asymmetry (1)
